Organism: Mus musculus
Source: Gene Ontology annotations
Aspect: molecular function
Evidence codes: IDA direct assay; IEA electronic annotation; ISO sequence orthology

Genes annotated directly (1):
- Ctps1 (cytidine 5'-triphosphate synthase 1): enables, IDA (has input Irf3; part of negative regulation of type I interferon production) PMID:39719712; IEA; ISO

Further genes annotated to more specific terms (2):
Ntan1, Ntaq1

GO term: protein asparagine deamidase activity
Catalysis of the reaction: L-asparaginyl-[protein] + H2O = L-aspartyl-[protein] + NH4+.
Identifier: GO:0160260
Parent terms: is a hydrolase activity, acting on carbon-nitrogen (but not peptide) bonds, in linear amides; is a catalytic activity, acting on a protein
Child terms with annotated genes: protein-N-terminal asparagine amidohydrolase activity (2); histone H1 asparagine deamidase activity (1)
